Organism: Rattus norvegicus
Source: Gene Ontology annotations
Aspect: biological process
Evidence codes: IDA direct assay; IEA electronic annotation; IEP expression pattern; IMP mutant phenotype; ISO sequence orthology; ISS sequence or structural similarity

Genes annotated directly (13):
- Batf2 (basic leucine zipper ATF-like transcription factor 2): involved in, ISO
- Gimap5 (GTPase, IMAP family member 5): involved in, IMP PMID:15922563
- Csf2 (colony stimulating factor 2): acts upstream of or within, ISO | involved in, IEA; ISO
- Dcstamp (dendrocyte expressed seven transmembrane protein): involved in, ISO
- Batf (basic leucine zipper ATF-like transcription factor): involved in, ISS; IEA; ISO
- Dhrs2 (dehydrogenase/reductase 2): involved in, IEA; ISO
- Irf4 (interferon regulatory factor 4): acts upstream of or within, ISO | involved in, ISO
- Il4 (interleukin 4): involved in, ISO
- Tnfsf9 (TNF superfamily member 9): involved in, IDA PMID:18687212
- Cd86 (CD86 molecule): involved in, IEP PMID:21039614
- Batf3 (basic leucine zipper ATF-like transcription factor 3): acts upstream of or within, ISO | involved in, ISS; ISO
- Camk4 (calcium/calmodulin-dependent protein kinase IV): involved in, ISS; ISO
- Ubd (ubiquitin like modifier D): involved in, ISS; ISO

Genes annotated directly: acts upstream of or within, ISO (10):
- Ltbr (lymphotoxin beta receptor)
- Notch2 (notch receptor 2)
- Pirb (paired Ig-like receptor B)
- Psen1 (presenilin 1)
- Rbpj (recombination signal binding protein for immunoglobulin kappa J region)
- Relb (RELB proto-oncogene, NF-kB subunit)
- Spi1 (Spi-1 proto-oncogene)
- Tgfb1 (transforming growth factor, beta 1)
- Tgfbr2 (transforming growth factor, beta receptor 2)
- Traf6 (TNF receptor associated factor 6)

Further genes annotated to more specific terms (2):
- Itgb6 (integrin subunit beta 6)
- Itgb8 (integrin subunit beta 8)

GO term: myeloid dendritic cell differentiation
The process in which a monocyte acquires the specialized features of a dendritic cell, an immunocompetent cell of the lymphoid and hemopoietic systems and skin.
Identifier: GO:0043011
Parent terms: is a myeloid dendritic cell activation; is a myeloid leukocyte differentiation; is a dendritic cell differentiation
Child terms with annotated genes: Langerhans cell differentiation (2)
